GO term: alpha,alpha-trehalase activity
Species: Escherichia coli K-12
Database: Gene Ontology annotations
Description: Catalysis of the reaction: alpha,alpha-trehalose + H2O = 2 D-glucose.
Identifier: GO:0004555
Parent terms: is a trehalase activity
Aspect: molecular function
Evidence codes: IBA biological aspect of ancestor; IDA direct assay; IEA electronic annotation

Genes annotated directly (3):
- ygjK (glycoside hydrolase): enables, IEA; IBA
- treF (cytoplasmic trehalase): enables, IDA PMID:8892826; IEA; IBA
- treA (periplasmic trehalase): enables, IDA PMID:17455176; IDA PMID:2820965; IEA; IBA
